dTDP-4-dehydrorhamnose 3,5-epimerase activity
Caenorhabditis elegans, Gene Ontology annotations

Catalysis of the reaction: dTDP-4-dehydro-6-deoxy-alpha-D-glucose = dTDP-4-dehydro-6-deoxy-L-mannose.

Identifier: GO:0008830
Parent terms: is a racemase and epimerase activity, acting on carbohydrates and derivatives
Aspect: molecular function
Evidence codes: IEA electronic annotation

Genes annotated directly (1):
- rml-3 (dTDP-4-dehydrorhamnose 3,5-epimerase): enables, IEA
